Organism: Mus musculus
Source: miEAA, GO Annotations mature

microRNAs (2):
- mmu-miR-200b-3p
- mmu-miR-155-5p

microRNA set: negative regulation of cardiac muscle cell differentiation (GO:2000726)
